PMC8010701 F3
Homo sapiens, Enrichr library PFOCR Pathways 2023

Study: PMC8010701
Set type: genes read from a pathway figure of a published paper
Resource: https://pfocr.wikipathways.org/

Genes (17):
MVK, APOE, APOA1, ABCG1, ABCA1, DHCR7, RPE, SQLE, ACAT1, DHCR24, LDLR, HMGCR, CYP27A1, CD36, CYP46A1, LRP1, APOB
